mitochondrial electron transport, ubiquinol to cytochrome c
Homo sapiens, Harmonizome dataset GO Biological Process Annotations

The transfer of electrons from ubiquinol to cytochrome c that occurs during oxidative phosphorylation, mediated by the multisubunit enzyme known as complex III. (Gene Ontology, GO_0006122)

Link: http://amigo.geneontology.org/amigo/term/GO:0006122
Set type: biological process
Association: gene-biological process associations from curated gene annotations
Measurement: association by literature curation

Genes (7):
- CYCS (cytochrome c, somatic)
- MECP2 (methyl-CpG binding protein 2)
- MT-CYB (mitochondrially encoded cytochrome b)
- UQCR10 (ubiquinol-cytochrome c reductase, complex III subunit X)
- UQCRB (ubiquinol-cytochrome c reductase binding protein)
- UQCRC1 (ubiquinol-cytochrome c reductase core protein 1)
- UQCRH (ubiquinol-cytochrome c reductase hinge protein)
